ZEB2 (zinc finger E-box binding homeobox 2)
Homo sapiens, ChEA3 tissue library, prostate

Content: genes co-expressed with the factor in samples of this tissue

Co-expressed genes (300):
PREX2, ITGA1, GPRIN3, RBMS3, ANKRD44, RUNX1T1, SLC8A1, TCF4, ABCA6, SYNE1, NHSL2, PIEZO2, MEIS1, RORA, CFLAR, CARINH, ABCA8, WIPF1, PLA2R1, STARD9, AOPEP, PBX1, COL4A4, BNC2, MBD5,
ADAM28, FAT4, DMD, LAMA4, COL4A3, CARD8, LPP, REV3L, CCDC80, ARID1B, SCN7A, PPP1R12B, RP11-9J18.1, SHROOM4, CD302, CPED1, ZNF483, SYNPO2, ZBTB20, MAGI2, ZNF333, SLC2A3, DLC1, ALPK1, CYBRD1,
RUFY3, PRRX1, LDLRAD4, PDE5A, RASGEF1B, COL14A1, LRRK2, PLEKHH2, ABCA9, ABI2, BAZ2B, PLEKHA5, TRANK1, PCSK7, PRDM5, CEP68, SLIT2, FILIP1L, AC073333.1, C1QTNF7, LRCH3, KLF8, WTIP, ICA1L, AC009060.1,
ACOT11, ENTPD1, PGR, ITGA9, VSTM4, ITK, SYTL4, REL, ATXN1, SETBP1, ZEB1, GTF2IRD2, AGO3, ARL10, TIAM2, KLHL6, DAB2, ATXN3, TSHZ2, ANKLE1, MACF1, KALRN, MYO1F, CD93, HLA-DQA1,
TTLL3, POU5F2, SMAD2, ELMO1, ZNF660, ZNF445, NKTR, AKAP19, PHLDB1, MED28, NPIPB4, CC2D2A, SLFN12L, THADA, IGF1, GPRASP1, N4BP2L2, SERPINB9, ARL17B, SULF1, PARD3B, PHC3, GOLGA8N, TNS1, MDM4,
INO80D, CRISPLD2, PLCL1, ECM2, CSPG4P12, HOOK3, GPM6B, ANKRD36, PRKCB, FMNL3, CIITA, RP11-33B1.1, EBF1, SORBS1, ANK2, TRIM38, AL136097.1, PALLD, ADGRE2, HACD4, NPHP3, NTRK3, ADCY2, CHST12, TMEM106A,
TACC1, NFASC, TRIM56, CLEC2D, PDGFRA, TPCN2, FAM241A, POLR2J3, ERVW-1, APOL4, AKNA, SHPRH, PXYLP1, KLRD1, ARHGAP15, SCUBE3, COL6A3, ZFP14, PLXDC2, ZNF562, FBN1, PDE6A, PEAK1, AKR1B15, MYO9A,
B4GALNT2, HELB, ZNF493, EFHC1, CCDC125, FLRT2, CAMK4, ASPA, CD84, PCDH18, KCNMB1, ARMCX4, KIR3DX1, MACROD2, LRRTM2, WNT2B, HLA-L, TET2, MYLK, ZNF814, XAF1, MAML2, MS4A7, DIP2C-AS1, GPR155,
SLA, CNKSR3, MPV17L, MYOCD, PAPPA, SMG1P7, ITGA4, LINC02898, LARGE1, DAAM2, RP11-455G16.1, PTPRC, HIC1, AC008810.1, AL135745.1, ZNF280D, LRRC37A3, ACAP1, NOTCH2NLA, CREBRF, ZNF224, SPDYE16, AMN1, COL8A1, MPDZ,
FBXL2, BBIP1, SECISBP2, PARP8, ZNF655, TPH2, RHOQ, NOPCHAP1, ZNF662, MAPK10, VCAN, CCN2, HHIP, CACNB4, RABGAP1L, TVP23C, FGF13, ABCA5, ECHDC2, FRMD4A, CYB5R4, PARVA, APOL6, SPDYA, HIF3A,
OLA1P3, ZNF506, TLR4, SLMAP, SYNE3, SNED1, TCAF2, PTCHD1, ZNF891, DDX3P1, C3orf70, RGS5, LRP2BP, AP000347.2, SMG6, ZNF26, SPATA6L, NIBAN3, DDR2, KANSL1L, AL023806.1, ODF2L, IRAK3, SLIT3, ZNF354B,
KYNU, CCDC122, ATP9B, TEX9, C2CD3, CATSPER2, CBLB, UACA, SMG1, DDHD1, CEP112, TPM1, RP11-124L9.2, SP100, CRYBB2P1, LRRN3, WDR27, AHI1, ZNF37BP, FGL2, IGSF6, IGF2, SPATA31G1, RGPD5, LAMA2
